cataract 2 multiple types
Mus musculus, Alliance of Genome Resources disease annotations

A cataract that has material basis in heterozygous mutation in the CRYGC gene on chromosome 2q33.

Identifier: DOID:0110235
Synonyms: CATARACT 2, COPPOCK-LIKE; cataract 2 multiple types with or without microcornea; Cataract, Coppock-Like; Cataract, Embryonic Nuclear; CCL; CRYGC-RELATED CONDITION
Parent terms: is a autosomal dominant disease; is a cataract
Evidence codes: IEA electronic annotation; TAS traceable author statement

Associated genes (2):
- Crygc (crystallin, gamma C): implicated, TAS (Crygc<Chl3>) PMID:11773036 | implicated via orthology, IEA based on CRYGC (Hsa)
- Crygd (crystallin, gamma D): implicated, TAS (Crygd<Lop12>) PMID:10704279
